# Periumbilical depression

Organism: Homo sapiens
Source: Human Phenotype Ontology gene annotations

The tissue that immediately surrounds the umbilicus is located below the normal plane of the abdomen.

Genes with this phenotype in their diseases (1):
- MASP1 (MBL associated serine protease 1): 3MC syndrome 1 (OMIM:257920, 1/1)

Identifier: HP:6000808
Parent terms: is a Abnormal umbilicus morphology
